Organism: Mus musculus
Source: MSigDB 2026.2.Mm, Mammalian Phenotype Ontology

Members (16):
- Chrna1 (cholinergic receptor nicotinic alpha 1 subunit)
- Chrng (cholinergic receptor, nicotinic, gamma polypeptide)
- Col13a1 (collagen, type XIII, alpha 1)
- Dnajc5 (DnaJ heat shock protein family (Hsp40) member C5)
- Eef1a2 (eukaryotic translation elongation factor 1 alpha 2)
- Hspg2 (perlecan (heparan sulfate proteoglycan 2))
- Musk (muscle, skeletal, receptor tyrosine kinase)
- Nrg1 (neuregulin 1)
- Pex10 (peroxisomal biogenesis factor 10)
- Prkcq (protein kinase C, theta)
- Scn8a (sodium channel, voltage-gated, type VIII, alpha)
- Slc18a3 (solute carrier family 18 (vesicular monoamine), member 3)
- Smn1 (survival motor neuron 1)
- Snap25 (synaptosomal-associated protein 25)
- Stxbp5l (syntaxin binding protein 5-like)
- Uchl1 (ubiquitin carboxy-terminal hydrolase L1)

Set: MP_ABNORMAL_ENDPLATE_POTENTIAL
defect in the excitatory response of peripheral synapses to stimulation; these amplitudes are larger than central synapse potentials
Exact source: MP:0002914
